# histone H4K12 methyltransferase activity

Organism: Homo sapiens
Source: Gene Ontology annotations
Aspect: molecular function
Evidence codes: IDA direct assay

Catalysis of the reaction: S-adenosyl-L-methionine + histone H4 L-lysine (position 12) = S-adenosyl-L-homocysteine + histone H4 N6-methyl-L-lysine (position 12). This reaction is the addition of a methyl group to the lysine residue at position 12 of the histone H4 protein.

Genes annotated directly (1):
- HEMK2 (HemK methyltransferase 2, ETF1 glutamine and histone H4 lysine): enables, IDA PMID:31061526

Identifier: GO:0140984
Synonyms: histone H4 lysine 12-specific methyltransferase activity; histone H4K12 methylation; histone lysine N-methyltransferase activity (H4-K12 specific); histone methylase activity (H4-K12 specific); histone methyltransferase activity (H4-K12 specific); histone-H4K12 methyltransferase activity
Parent terms: is a protein-lysine N-methyltransferase activity; is a histone H4 methyltransferase activity
